Disease: reducing body myopathy 1A
Species: Rattus norvegicus
Database: Alliance of Genome Resources disease annotations
Description: A myopathy that is characterized by by the presence of intracytoplasmic inclusion bodies strongly stained by menadione-linked alpha-glycerophosphate dehydrogenase in the absence of substrate, alpha-glycerophosphate, with infantile or early childhood onset, and that has material basis in mutation in the FHL1 gene on chromosome Xq26.
Identifier: DOID:0080090
Synonyms: RBMX1A; severe X-linked reducing body myopathy 1A with infantile or early childhood onset; severe X-linked reducing body myopathy, early-onset
Parent terms: is a X-linked dominant disease; is a Reducing Body Myopathies
Evidence codes: IEA electronic annotation

Associated genes (1):
- Fhl1 (four and a half LIM domains 1): implicated via orthology, IEA based on FHL1 (Hsa)
